Organism: Drosophila melanogaster
Source: FlyEnrichr library GO Biological Process GeneRIF Predicted zscore
Set type: genes predicted for the term from their co-expression with genes already linked to it

Genes (98):
- Grip (Glutamate receptor interacting protein)
- par-1 (par-1)
- da (daughterless)
- AP-1gamma (Adaptor Protein complex 1, gamma subunit)
- chif (chiffon)
- Mad (Mothers against dpp)
- l(2)gl (lethal (2) giant larvae)
- H (Hairless)
- zld (zelda)
- PGRP-LB (Peptidoglycan recognition protein LB)
- Crtc (CREB-regulated transcription coactivator)
- Afti (Aftiphilin)
- osa (osa)
- puc (puckered)
- Gug (Grunge)
- Itgbn (Integrin betanu subunit)
- WASp (WASp)
- Sirt1 (Sirtuin 1)
- S (Star)
- Sec16 (Secretory 16)
- shg (shotgun)
- esg (escargot)
- Hr96 (Hormone receptor-like in 96)
- sima (similar)
- Hip14 (Huntingtin-interacting protein 14)
- E(bx) (Enhancer of bithorax)
- Rok (Rho kinase)
- Atg1 (Autophagy-related 1)
- org-1 (optomotor-blind-related-gene-1)
- dia (diaphanous)
- Set8 (SET domain containing 8)
- noc (no ocelli)
- GlcT (Glucosylceramide synthase)
- fs(1)h (female sterile (1) homeotic)
- Pld (Phospholipase D)
- mew (multiple edematous wings)
- kis (kismet)
- east (enhanced adult sensory threshold)
- PGRP-LE (Peptidoglycan recognition protein LE)
- Delta (delta)
- Trim9 (Tripartite motif containing 9)
- nej (nejire)
- rno (rhinoceros)
- dve (defective proventriculus)
- mesh (mesh)
- scb (scab)
- ttk (tramtrack)
- mnb (minibrain)
- Ssk (Snakeskin)
- mask (multiple ankyrin repeats single KH domain)
- fkh (fork head)
- Atg17 (Autophagy-related 17)
- Crag (Calmodulin-binding protein related to a Rab3 GDP/GTP exchange protein)
- E23 (Early gene at 23)
- pcs (parcas)
- Ets21C (Ets at 21C)
- Spt6 (Spt6)
- stx (stuxnet)
- GATAe (GATAe)
- jvl (javelin-like)
- jing (jing)
- wts (warts)
- skd (skuld)
- ovo (ovo)
- LamC (Lamin C)
- rib (ribbon)
- smg (smaug)
- Nup153 (Nucleoporin 153kD)
- rictor (rapamycin-insensitive companion of Tor)
- hang (hangover)
- btl (breathless)
- wisp (wispy)
- Galphaf (G protein alpha subunit f)
- PGRP-LA (Peptidoglycan recognition protein LA)
- chm (chameau)
- GEFmeso (Guanine nucleotide exchange factor in mesoderm)
- Ubr3 (Ubr3 ubiquitin ligase)
- baz (bazooka)
- Nost (Nostrin)
- insc (inscuteable)
- Sox21a (Sox21a)
- exex (extra-extra)
- raptor (raptor)
- peb (pebbled)
- Mctp (Multiple C2 domain and transmembrane region protein)
- TyrR (Tyramine receptor)
- Cip4 (Cdc42-interacting protein 4)
- Kdm5 (Lysine demethylase 5)
- Trpml (Transient receptor potential cation channel, mucolipin)
- numb (numb)
- pirk (poor Imd response upon knock-in)
- Lerp (lysosomal enzyme receptor protein)
- Mrtf (Myocardin-related transcription factor)
- Pak (p21-activated kinase)
- Chd1 (Chromodomain-helicase-DNA-binding protein 1)
- hop (hopscotch)
- Gmap (Golgi microtubule-associated protein)
- Lfg (Lifeguard)

Set: enterocyte differentiation (GO:1903703)
